Organism: Homo sapiens
Source: Enrichr library DepMap WG CRISPR Screens Broad CellLines 2019
Set type: genes whose CRISPR knockout reduces the fitness of a cancer cell line
Resource: https://depmap.org/

Genes (324):
AAAS, ABT1, ACD, ACOT12, ADAR, ADAT3, ADNP, AGAP2, AHCYL1, ALG12, AMY2A, ANKRD11, ANKS3, ARF1, ARID3A, ARPC2, ASH1L, ATG2A, ATG9A, ATP5F1A, ATP5MC1, ATP5MG, ATP5PB, ATP5PF, ATP5PO,
ATXN10, ATXN7L3, BAK1, BIRC2, BRD2, BRD8, BRMS1, BRPF1, C10orf95, C16orf86, C3orf38, CAB39, CARM1, CCDC137, CCDC6, CCNE1, CD27, CDC42SE1, CDCA3, CDK2AP2, CDRT15P3, CEACAM6, CEBPB, CENPO, CENPP,
CEP152, CEP68, CHLSN, CHTF18, CHTOP, CIT, CLK2, CLPB, CLPS, COA5, COIL, COPS9, COQ7, CPAMD8, CPAP, CPSF7, CSDE1, CSNK2A3, CTC1, CYFIP1, DDI2, DDN, DDRGK1, DDX19B, DGCR8,
DHX38, DIPK1A, DLG5, DNAJA1, DNAJB6, DNAJC19, DOLPP1, DPM3, DPPA5, DPY30, ECT2L, EEF1E1, EGLN2, ELOF1, EMC2, EMC6, EML2-AS1, EP300, EPC1, FABP5, FADD, FAM219A, FBXO42, FBXW7, FDX1,
FIS1, FOXL2, GFPT1, GGNBP2, GNG3, GNPNAT1, GOLGA6L10, GPR137, GPR61, GTF2F1, GTF2H2, H1-4, H2AC11, HAPLN2, HAX1, HNF1B, HNRNPA0, HNRNPUL2, HSD11B1L, HSPA13, IDH3A, IFNLR1, ILK, IMPDH1, INTS12,
IPPK, ITGAV, ITGB3, KCNA10, KCNK4, KDM4A, KIDINS220, KLF5, KNTC1, KRT18, KRTAP21-1, KRTAP5-9, KRTAP9-2, KRTAP9-4, KRTDAP, LARP4, LCE1E, LENG1, LIN52, LSM10, LTB4R2, LTBP3, MAEA, MAP1LC3B, MAP2K7,
MAP3K11, MAP3K7, MARK2, MED27, MEMO1, MEN1, MEX3A, MINDY2, MPHOSPH6, MRPL51, MRPS28, MT2A, MTERF4, MUC20, MZT2A, NAGLU, NAMPT, NCOA5, NDUFA5, NDUFB3, NDUFS1, NDUFS3, NDUFS8, NGLY1, NIPBL,
NPM3, NRDC, NSMCE4A, NSRP1, NUDT22, NUP58, OGDH, OGFR, OR2A1, OR2A4, OR4A47, OR4D9, OR4F16, OR8A1, OSBP, OST4, OVCA2, P2RY6, PAGR1, PALB2, PARD3, PCED1B, PCNX3, PDCL, PEX1,
PGM3, PIAS1, PIP5K1A, PLAA, PMM2, PNISR, POC1A, POLR1G, POTEI, PPCS, PPIAL4A, PPIAL4G, PPP1R14B, PSMD9, PSRC1, PTMA, PTP4A2, PUM1, RAB18, RAD1, RASA4, RB1CC1, RBFA, RBM15, RBM27,
RBM34, RBM4, RBM5, RBX1, RELA, REXO2, RFFL, RFK, RHPN1, RIF1, RITA1, RNF214, RNF31, RPL13A, RPL26L1, RPUSD4, RUSC1, SCGB1D1, SCNM1, SDHAF1, SECISBP2, SET, SIVA1, SLBP, SLC1A5,
SLC2A1, SLC35G6, SLC38A2, SLC3A2, SLC4A5, SLX9, SMUG1, SNAP29, SNRPB2, ST20, STAMBP, STUB1, STXBP1, SUCO, TAB2, TADA1, TAF1A, TAF3, TAF6L, TBC1D16, TBP, TDP2, TEPSIN, TESK1, TFG,
TIPRL, TM7SF2, TMED10, TMEM127, TMEM240, TMEM82, TRAF2, TRAF3, TRAF6, TREML2, TSC22D2, TTF1, TUBD1, TWF1, UAP1, UBE2Q1, UFC1, UFSP2, UGP2, UPF3A, UQCC2, UQCR10, USP14, UTP6, UXS1,
VPS16, VPS36, VPS37B, VPS72, WASHC3, WASHC5, WBP1L, WDR59, WWTR1, XPR1, XRCC1, YPEL1, YTHDF2, YWHAZ, ZBTB12, ZC3H10, ZC3HC1, ZFR, ZNF133, ZNF24, ZNF511, ZNF629, ZNF638, ZNHIT1

Gene list: EFO-21
